Gene set: Dexchlorpheniramine
Species: Homo sapiens
Database: Enrichr library IDG Drug Targets 2022
Set type: protein targets of a drug or compound
Resource: https://drugcentral.org/

Genes (18):
- HTR2C (5-hydroxytryptamine receptor 2C)
- HRH1 (histamine receptor H1)
- SLC6A3 (solute carrier family 6 member 3)
- SLC6A2 (solute carrier family 6 member 2)
- ADRA2A (adrenoceptor alpha 2A)
- CHRM2 (cholinergic receptor muscarinic 2)
- CHRM3 (cholinergic receptor muscarinic 3)
- SLC6A4 (solute carrier family 6 member 4)
- HRH2 (histamine receptor H2)
- CHRM5 (cholinergic receptor muscarinic 5)
- CHRM1 (cholinergic receptor muscarinic 1)
- HTR2A (5-hydroxytryptamine receptor 2A)
- ADRA1D (adrenoceptor alpha 1D)
- ADRA1B (adrenoceptor alpha 1B)
- PGRMC1 (progesterone receptor membrane component 1)
- CHRM4 (cholinergic receptor muscarinic 4)
- ADRA2B (adrenoceptor alpha 2B)
- SIGMAR1 (sigma receptor chaperone 1)
